tight junction
Mus musculus, miEAA, miRPathDB GO Cellular component mature

microRNAs (2):
- mmu-miR-1901
- mmu-miR-337-3p
